Organism: Rattus norvegicus
Source: Alliance of Genome Resources disease annotations
Evidence codes: IEA electronic annotation

Associated genes (1):
- Phgdh (phosphoglycerate dehydrogenase): implicated via orthology, IEA based on PHGDH (Hsa)

Disease: Neu-Laxova syndrome 1
A serine deficiency that is characterized by multiple fatal malformations including ichthyosis, microcephaly, central nervous system abnormalities, limb deformities, intrauterine growth restriction, proptosis, anasarca, and micrognathia, and has material basis in autosomal recessive inheritance of mutation in the PHGDH gene on chromosome 1p12, causing issues producing the amino acid serine.
Identifier: DOID:0080076
Parent terms: is a serine deficiency; is a microcephaly; is a ichthyosis; is a Fetal Growth Retardation; is a Congenital Limb Deformities; is a Multiple Abnormalities
